L-isoleucine catabolic process
Dictyostelium discoideum, Gene Ontology annotations

The chemical reactions and pathways resulting in the breakdown of L-isoleucine.

Identifier: GO:0006550
Synonyms: isoleucine breakdown; isoleucine catabolism; isoleucine degradation
Parent terms: is a branched-chain amino acid catabolic process; is a proteinogenic amino acid catabolic process
Aspect: biological process
Evidence codes: IBA biological aspect of ancestor; IEA electronic annotation; ISS sequence or structural similarity

Genes annotated directly (3):
- lpd (dihydrolipoamide dehydrogenase): acts upstream of or within, ISS PMID:15003488
- bcaA (branched-chain amino acid aminotransferase): involved in, IBA
- acadsb (acyl-CoA dehydrogenase): involved in, IEA
